# intracellular organelle lumen

Organism: Rattus norvegicus
Source: Gene Ontology annotations
Aspect: cellular component
Further genes annotated only to more specific terms: 5720
Evidence codes: IEA electronic annotation

An organelle lumen that is part of an intracellular organelle.

Genes annotated directly: located in, IEA (6):
- Brca1 (BRCA1, DNA repair associated)
- Mettl17 (methyltransferase like 17)
- Suox (sulfite oxidase)
- Trap1 (TNF receptor-associated protein 1)
- Ttc5 (tetratricopeptide repeat domain 5)
- Txndc5 (thioredoxin domain containing 5)

Identifier: GO:0070013
Parent terms: is a organelle lumen; part of intracellular organelle
Child terms with annotated genes: mitochondrial matrix (422); vacuolar lumen (37); endoplasmic reticulum lumen (107); Golgi lumen (17); endosome lumen (11); microbody lumen (32); organelle envelope lumen (106); nuclear lumen (5071); cytoplasmic vesicle lumen (21); endocytic vesicle lumen (1); endosomal intralumenal vesicle lumen (1)
